Organism: Homo sapiens
Source: Enrichr library Epigenomics Roadmap HM ChIP-seq
Set type: genes marked by a histone modification in a cell type, from ChIP-seq
Resource: http://www.roadmapepigenomics.org/

Genes (493):
ACOT12, ACSS3, ADAD1, ADRB1, AFF2, AKR1D1, ALDH3B2, AMN, AMOT, ANKRD34B, ANKRD34C, APEX2, ARHGAP39, ARHGAP6, ARHGAP8, ARL3, ART1, ATP13A5, ATP6AP1, ATP6AP2, AURKC, BAAT, BDNF, BEND2, BIRC8,
CA10, CACNA1B, CACNA1E, CALY, CAPZA3, CARTPT, CBLN4, CCDC166, CCDC169-SOHLH2, CCDC60, CCDC81, CCDC85C, CD24, CD300E, CDC27, CDR1, CDX4, CDYL, CERS3, CHP2, CLIC6, CMYA5, COX8C, CTNNA2, CTXN2,
CWH43, CYP17A1, CYP26C1, CYP2C18, CYP2C19, CYP2C9, DCAF12L1, DCAF12L2, DCAF4, DCAF4L1, DCAF4L2, DCC, DCHS2, DDI1, DEFA5, DIO3, DLK2, DLX3, DMRTA2, DNAH9, DOCK11, DPPA5, DPYS, DQX1, DRD5,
DSC3, EDNRA, EEF1A1, EEF1A1P5, EGFL6, EGR4, ELAVL2, ELMOD1, ELOVL2, EMD, EPHA5, ERAS, ESX1, FAAH, FABP6, FAM181A, FAM3A, FAM47A, FAM47B, FAM47C, FAM47DP, FAM50B, FANK1, FBLL1, FERD3L,
FEZF1, FGF13, FHAD1, FOXA2, FOXI2, FOXO3, FRG1, FRMD8, FRMD8P1, FTMT, FTX, FZD9, G6PD, GABRB3, GABRG2, GBX2, GDNF, GHSR, GJD2, GK2, GLB1L3, GLDN, GNAS-AS1, GNL3L, GPR101,
GPR141, GPR158, GPR50, GPR6, GRIK1, GRIK2, GRIN3A, GRM1, GSC2, GVINP1, HDAC6, HDGFL1, HES6, HMGCLL1, HOXC12, HOXD10, HRH4, HSP90AB1, HSP90AB3P, HTR2C, HYDIN, HYMAI, IDH3G, IL1RAPL2, IL36B,
IMPACT, IQSEC1, IRS4, IRX2, ISL1, JAKMIP1, KCNA4, KCNA5, KCNC3, KCNH7, KCNK10, KDM3B, KDR, KLF14, KLF15, KLHL34, KLHL35, KRT32, KRTAP10-1, KRTAP10-10, KRTAP10-11, KRTAP10-12, KRTAP10-2, KRTAP10-3, KRTAP10-4,
KRTAP10-5, KRTAP10-6, KRTAP10-8, KRTAP10-9, KRTAP12-2, KRTAP12-3, KRTAP2-1, KRTAP2-2, KRTAP2-3, KRTAP2-4, L1TD1, LAMP5, LCE3A, LCE3B, LCE3C, LCE3D, LCE3E, LEP, LHX8, LONRF3, LRRC3B, LRRC55, MAB21L2, MAMLD1, MAOA,
MAP1B, MAP7D2, MBNL3, MEG3, MGA, MIR124-2, MIR127, MIR134, MIR218-2, MIR299, MIR376A1, MIR376B, MIR376C, MIR382, MIR411, MIR433, MIR485, MIR599, MIR615, MIR654, MIR668, MIR9-2, MOV10L1, MSL3, MSL3B,
MSX2, MTNR1A, MTNR1B, MTRNR2L1, MTRNR2L10, MTRNR2L11, MTRNR2L13, MTRNR2L2, MTRNR2L3, MTRNR2L4, MTRNR2L5, MTRNR2L7, MTX3, MYF5, NDUFA1, NEFM, NEUROD1, NGB, NINL, NKAPL, NKX2-6, NKX6-1, NLRP4, NMBR, NNAT,
NOS3, NOTO, NOVA1, NRK, NSFL1C, NT5C1B, NT5C1B-RDH14, OGT, OLIG1, OPHN1, OPRM1, OR10A2, OR10A5, OR10H3, OR10H4, OR10S1, OR13A1, OR1C1, OR1D2, OR1D4, OR1D5, OR2AT4, OR2F2, OR2L13, OR2L2,
OR2L3, OR2L5, OR2L8, OR2T1, OR4C6, OR4D5, OR4E2, OR52L1, OR52L2P, OR5D18, OR5J2, OR6C1, OTUD5, OTUD6A, OVOL2, PABPC1, PABPC3, PABPC5, PAK3, PAPOLB, PAQR9, PAX3, PCDH8, PCDHA11, PCDHA4,
PCDHAC2, PCDHB1, PCDHB10, PCDHB2, PCDHB4, PCDHB5, PCDHB9, PCSK1, PCSK2, PCSK6, PDPN, PDZD4, PEG10, PEG3, PEX5L, PGK1, PGK2, PHF8, PHKA2, PHOX2A, PHYHIPL, PIGA, PIN4, PKDREJ, PLCE1,
PLCXD3, PLCZ1, PLXNA3, POLE4, POM121L12, POU3F4, POU4F2, POU5F2, PQBP1, PRB1, PRB2, PRB3, PRB4, PRH1, PRH2, PRPS2, PRR23A, PRR23B, PRR23C, PRSS38, PTCH1, PTCHD1, PTPRN2, PTPRR, PTTG1,
PTTG2, PTTG3P, PYGO1, RBM44, RBMX, RBP2, RDH16, RESP18, RGS22, RIMBP2, RNF113A, RP2, RPA2, RPS6KA3, SALL2, SCML2, SDR42E1, SERPINA9, SFRP1, SFXN2, SGCE, SGCZ, SHROOM2, SIRPB1, SIRPG,
SLC18A3, SLC38A4, SLC6A15, SLC6A5, SLC7A14, SLFN12, SLFN12L, SLITRK2, SNORD61, SNRPN, SNURF, SNX16, SOHLH2, SOX3, SPACA1, SPACA7, SPAG6, SPESP1, SPHKAP, SPZ1, SRD5A2, SSR4, SST, SSTR1, STXBP5L,
SYCE1, SYCP1, SYT10, SYT12, SYT9, TACR3, TAF1, TAF1L, TARM1, TAS2R13, TAS2R19, TAS2R20, TAS2R30, TAS2R31, TAS2R33, TAS2R36, TAS2R43, TAS2R45, TAS2R46, TAS2R50, TBC1D25, TBX5, TCL1A, TDRD5, TDRD6,
TDRD9, TEKT3, TEX28, TFAP2D, THBS4, THOC2, TIMM17B, TJP1, TKTL1, TLR7, TM4SF19, TMEM181, TMEM200C, TMEM45B, TMEM47, TMPRSS12, TMSB4X, TNFSF11, TPTE, TPTE2, TRAK1, TRIM36, TRPA1, TRPC6, TSHZ2,
TSSK1A, TSSK1B, TUBA3C, TUBA3D, UBQLN2, UCP1, USP29, VAMP7, VGLL2, VN1R2, VN1R3, VSX1, WDR13, WDR44, WNK3, XIAP, YY2, ZFP42, ZFR2, ZIC3, ZNF117, ZNF280B, ZNF280C, ZNF354C, ZNF449,
ZNF486, ZNF490, ZNF506, ZNF551, ZNF595, ZNF679, ZNF708, ZNF716, ZNF718, ZNF722, ZNF726, ZNF728, ZNF732, ZNF735, ZNF880, ZNF90, ZPBP2, ZYG11A

Set: H3K9me3 Mobilized CD34 Primary Cells
